# regulation of glutamate receptor signaling pathway

Organism: Gallus gallus
Source: Gene Ontology annotations
Aspect: biological process
Evidence codes: IBA biological aspect of ancestor; IEA electronic annotation

Any process that modulates the frequency, rate or extent of glutamate receptor signaling pathway.

Genes annotated directly (2):
- FRRS1L (ferric chelate reductase 1 like): involved in, IEA; IBA
- FYN (FYN proto-oncogene, Src family tyrosine kinase): involved in, IEA

Further genes annotated to more specific terms (3):
- A0A8V0YDX3
- EPHB2 (EPH receptor B2)
- OSGIN1 (oxidative stress induced growth inhibitor 1)

Identifier: GO:1900449
Synonyms: regulation of glutamate signaling pathway; regulation of glutamate signalling pathway
Parent terms: is a regulation of signal transduction
Regulates: regulates glutamate receptor signaling pathway
Child terms with annotated genes: negative regulation of glutamate receptor signaling pathway (1); positive regulation of glutamate receptor signaling pathway (3)
